Organism: Danio rerio
Source: Gene Ontology annotations
Aspect: cellular component
Evidence codes: IBA biological aspect of ancestor; IEA electronic annotation

Genes annotated directly (1):
- polg: part of, IEA; IBA

GO term: gamma DNA polymerase complex
A DNA polymerase complex consisting of a large subunit, responsible for the catalytic activities, and a small accessory subunit. Functions in the replication and repair of mitochondrial DNA.
Identifier: GO:0005760
Parent terms: is a DNA polymerase complex; is a mitochondrial protein-containing complex; part of mitochondrial matrix
